# negative regulation of hepatocyte growth factor production

Organism: Bos taurus
Source: Gene Ontology annotations
Aspect: biological process
Evidence codes: IEA electronic annotation; ISS sequence or structural similarity

Any process that stops, prevents, or reduces the frequency, rate, or extent of hepatocyte growth factor production.

Genes annotated directly (1):
- INHBB (inhibin subunit beta B): involved in, IEA; ISS

Identifier: GO:0032686
Synonyms: down regulation of hepatocyte growth factor production; down-regulation of hepatocyte growth factor production; downregulation of hepatocyte growth factor production; negative regulation of HGF production; negative regulation of scatter factor production
Parent terms: is a negative regulation of cytokine production; is a regulation of hepatocyte growth factor production; is a negative regulation of protein metabolic process
Regulates: negatively regulates hepatocyte growth factor production
